Disease: galactose epimerase deficiency
Species: Rattus norvegicus
Database: Rat Genome Database disease ontology annotations
Description: A galactosemia that has material basis in homozygous or compound heterozygous mutation in the GALE gene on chromosome 1p36.11.
Identifier: DOID:0111458
Synonyms: epimerase deficiency galactosemia; epimerase deficiency galactosemias; GALAC3; galactose epimerase deficiencies; Galactosemia 3; Galactosemia III
Parent terms: is a autosomal recessive disease; is a galactosemia
Evidence codes: ISO sequence orthology

Genes annotated directly (1):
- Gale (UDP-galactose-4-epimerase): ISO from OMIM; ISO from ClinVar PMID:11117433
